GO term: oxoglutarate dehydrogenase complex
Species: Saccharomyces cerevisiae S288C
Database: Gene Ontology annotations
Description: A multi-enzyme complex that catalyzes the oxidative decarboxylation of alpha-ketoglutarate (also known as 2-oxoglutarate) to form succinyl-CoA. The complex comprises multiple copies of three enzymes referred to as E1, E2 and E3: oxoglutarate dehydrogenase (lipoamide) (E1), dihydrolipoamide S-succinyltransferase (E2) and dihydrolipoamide dehydrogenase (E3). Additional proteins may also be present.
Identifier: GO:0045252
Synonyms: alpha-ketoglutarate dehydrogenase complex; dihydrolipoamide S-succinyltransferase complex; KGDHC
Parent terms: is a tricarboxylic acid cycle heteromeric enzyme complex; is a alpha-ketoacid dehydrogenase complex; is a transferase complex
Aspect: cellular component
Evidence codes: IBA biological aspect of ancestor; IDA direct assay; IEA electronic annotation; IPI physical interaction

Genes annotated directly (5):
- LPD1 (dihydrolipoyl dehydrogenase): part of, IDA PMID:2072900; IPI PMID:25165143; IBA
- KGD1 (alpha-ketoglutarate dehydrogenase KGD1): part of, IDA PMID:2072900; IPI PMID:25165143; IBA
- KGD4 (alpha-ketoglutarate dehydrogenase subunit KGD4): part of, IDA PMID:25165143; IPI PMID:25165143; IBA
- KGD2 (dihydrolipoyl transsuccinylase): part of, IDA PMID:2072900; IPI PMID:25165143; IEA
- IRC15 (Irc15p): part of, IBA
